establishment of mitotic sister chromatid cohesion
Mus musculus, Gene Ontology annotations

The process in which the sister chromatids of a replicated chromosome become joined along the entire length of the chromosome during S phase during a mitotic cell cycle.

Identifier: GO:0034087
Parent terms: is a establishment of sister chromatid cohesion; is a mitotic cell cycle process; part of mitotic sister chromatid cohesion
Aspect: biological process
Evidence codes: IBA biological aspect of ancestor; IEA electronic annotation; ISO sequence orthology; ISS sequence or structural similarity

Genes annotated directly (2):
- Naa50 (N(alpha)-acetyltransferase 50, NatE catalytic subunit): involved in, ISS; IEA; ISO
- Nipbl (NIPBL cohesin loading factor): involved in, IBA
